Gene list: Norovirus Hu/GII.12/HS210/2010/USA full_polyprotein 1..1701
Species: Homo sapiens
Database: Enrichr library Virus-Host PPI P-HIPSTer 2020
Set type: human proteins that interact, or are predicted to interact, with a virus or viral protein
Resource: http://phipster.org/

Genes (48):
YWHAG, CSNK2A1, CUL1, YWHAB, STAT3, FN1, TAP2, NPM1, PAICS, CDK2, TRIB3, BRCA1, GRB2, STAT1, CD8A, EP300, TRIM28, YWHAH, TERF2, PFAS, HSP90AB1, TERF1, TP53, VCP, ATM,
YWHAQ, BAG3, CBX5, TARS1, ABL1, TK1, SQSTM1, SFN, CUL3, YWHAZ, LILRB1, EZR, SRC, YWHAE, ESR1, TRAF2, MSN, B2M, SUMO2, SERPINF2, VCAM1, CTNNB1, HSP90AA1
